Organism: Arabidopsis thaliana
Source: Gene Ontology annotations
Aspect: molecular function
Evidence codes: IEA electronic annotation; IGI genetic interaction; IMP mutant phenotype

Genes annotated directly (2):
- AT3G01310 (Phosphoglycerate mutase-like family protein): enables, IMP PMID:25901085; IEA
- AT5G15070 (Phosphoglycerate mutase-like family protein): enables, IGI with SGD:S000004402 PMID:25901085; IMP PMID:25901085; IEA

GO term: diphosphoinositol pentakisphosphate kinase activity
Catalysis of the reaction: ATP + diphospho-1D-myo-inositol-pentakisphosphate = ADP + bis(diphospho)-1D-myo-inositol-tetrakisphosphate. The isomeric configurations of the diphospho-1D-myo-inositol-pentakisphosphate (PP-IP5) and bis(diphospho)-1D-myo-inositol-tetrakisphosphate (bis-PP-IP4) are unknown.
Identifier: GO:0000829
Synonyms: inositol heptakisphosphate kinase activity; PP-IP5 kinase activity
Parent terms: is a phosphotransferase activity, phosphate group as acceptor; is a inositol phosphate kinase activity
Child terms with annotated genes: 5-diphosphoinositol pentakisphosphate 1-kinase activity (2)
